Organism: Drosophila melanogaster
Source: Alliance of Genome Resources disease annotations
Evidence codes: IEA electronic annotation

Associated genes (1):
- skd (skuld): implicated via orthology, IEA based on MED13 (Hsa)

Disease: autosomal dominant intellectual developmental disorder 61
An autosomal dominant intellectual developmental disorder characterized by global developmental delay apparent in infancy with mildly impaired intellectual development, expressive speech delay, and behavioral abnormalities, including autism spectrum disorder and attention deficit-hyperactivity disorder (ADHD) that has material basis in heterozygous mutation in the MED13 gene on chromosome 17q23.
Identifier: DOID:0061034
Synonyms: autosomal dominant mental retardation 61; intellectual developmental disorder 61; MRD61
Parent terms: is a autosomal dominant intellectual developmental disorder
